Organism: Homo sapiens
Source: MSigDB 2026.2.Hs, Human Phenotype Ontology

Members (10):
ALG12 CACNA2D1 AMOTL1 ADNP RFX7 RNU2-2 CDC42BPB GRIA1 FEM1B CAMK2A

Gene list: HP_POSTERIOR_PLAGIOCEPHALY
Posterior plagiocephaly. Asymmetry of the posterior part of the skull. [https://orcid.org/0000-0002-2972-5481, PMID:10876272]
Exact source: HP:0011327
